Relations of Homo sapiens CAPN13 in curated interaction databases, through Pathway Commons

CAPN13 interacts with ATMIN (IntAct/BioGRID) [PMID 28514442, 33961781]; CKAP2 (BioGRID) [PMID 33961781]; DIDO1 (IntAct/BioGRID) [PMID 28514442]; EIF4E2 (IntAct/BioGRID) [PMID 28514442]; EWSR1 (IntAct/BioGRID) [PMID 28514442]; PPP1R10 (IntAct/BioGRID) [PMID 28514442, 33961781]; PRRC2A (IntAct/BioGRID) [PMID 28514442]; SAFB (IntAct/BioGRID) [PMID 28514442]; SAFB2 (IntAct/BioGRID) [PMID 28514442, 33961781]; SF1 (IntAct/BioGRID) [PMID 28514442, 33961781]; SFSWAP (IntAct/BioGRID) [PMID 28514442, 33961781]; TJP2 (IntAct/BioGRID) [PMID 28514442]; ZC3H4 (IntAct/BioGRID) [PMID 28514442, 33961781].